Organism: Homo sapiens
Source: Harmonizome dataset GO Biological Process Annotations 2023
Set type: biological process
Association: gene-biological process associations from curated gene annotations
Measurement: association by literature curation

Genes (24):
DAGLB DGKB PLCE1 MOGAT2 DGKH MOGAT1 PGS1 DGAT1 ANG DGKD DGKQ PNPLA2 DGKA DGKI DGKG DGAT2 DAGLA PLA2G15 LIPE APOA2 DGKZ DGKK DGKE GPAM

Set: diacylglycerol metabolic process
The chemical reactions and pathways involving diacylglycerol, a glyceride in which any two of the R groups (positions not specified) are acyl groups while the remaining R group can be either H or an alkyl group. (Gene Ontology, GO_0046339)
Link: http://amigo.geneontology.org/amigo/term/GO_0046339
